Compound: [3H]5-oxo-ETE
Species: Homo sapiens
Database: Probes & Drugs

Targets (5):
- ALOX15B (arachidonate 15-lipoxygenase type B): covalent
- ALOX12 (arachidonate 12-lipoxygenase, 12S type): covalent; biochemical pActivity 4.82
- ALOX15 (arachidonate 15-lipoxygenase): covalent
- ALOX5 (arachidonate 5-lipoxygenase): covalent; biochemical pActivity 4.75
- OXER1 (oxoeicosanoid receptor 1): agonist; biochemical pActivity 8.4; cellular pActivity 6.92
